Organism: Homo sapiens
Source: miEAA, GO Annotations indirect mature

microRNAs (95):
hsa-miR-100-5p hsa-miR-101-3p hsa-miR-101-5p hsa-miR-105-5p hsa-miR-106a-5p hsa-miR-1279 hsa-miR-1283 hsa-miR-1306-5p hsa-miR-130a-3p hsa-miR-130b-3p hsa-miR-181a-5p hsa-miR-181b-5p hsa-miR-181c-5p hsa-miR-181d-5p hsa-miR-1827 hsa-miR-186-3p hsa-miR-186-5p hsa-miR-18a-3p hsa-miR-18a-5p hsa-miR-18b-5p hsa-miR-1910-3p hsa-miR-19b-3p hsa-miR-203a-3p hsa-miR-218-5p hsa-miR-219b-3p
hsa-miR-223-3p hsa-miR-2467-3p hsa-miR-26a-5p hsa-miR-301a-3p hsa-miR-301b-3p hsa-miR-302f hsa-miR-30a-5p hsa-miR-30b-5p hsa-miR-30c-5p hsa-miR-30d-5p hsa-miR-30e-5p hsa-miR-3133 hsa-miR-3136-3p hsa-miR-3144-3p hsa-miR-3612 hsa-miR-3616-5p hsa-miR-3666 hsa-miR-374a-5p hsa-miR-376c-3p hsa-miR-377-3p hsa-miR-378a-5p hsa-miR-3929 hsa-miR-421 hsa-miR-4262 hsa-miR-4295
hsa-miR-432-5p hsa-miR-4438 hsa-miR-4454 hsa-miR-4478 hsa-miR-4537 hsa-miR-454-3p hsa-miR-4649-3p hsa-miR-4694-3p hsa-miR-4695-5p hsa-miR-4722-5p hsa-miR-4729 hsa-miR-4735-3p hsa-miR-4747-3p hsa-miR-4768-3p hsa-miR-4795-5p hsa-miR-485-5p hsa-miR-5007-3p hsa-miR-519a-3p hsa-miR-519b-3p hsa-miR-519c-3p hsa-miR-543 hsa-miR-548av-3p hsa-miR-548g-3p hsa-miR-5696 hsa-miR-572
hsa-miR-573 hsa-miR-650 hsa-miR-6504-3p hsa-miR-6511a-5p hsa-miR-665 hsa-miR-6746-5p hsa-miR-6759-3p hsa-miR-6771-3p hsa-miR-6771-5p hsa-miR-6808-5p hsa-miR-6840-3p hsa-miR-6884-5p hsa-miR-6893-5p hsa-miR-7151-3p hsa-miR-7155-3p hsa-miR-7160-5p hsa-miR-7853-5p hsa-miR-8070 hsa-miR-92a-3p hsa-miR-940

microRNA set: pre-B cell allelic exclusion (GO:0002331)
